KRAS messenger RNA (KRAS mRNA)
Therapeutic Target Database, literature-reported target

Gene: KRAS
Synonyms: c-Ki-ras (mRNA); c-K-ras (mRNA); RASK2 (mRNA); Ki-Ras (mRNA); KRAS2 (mRNA); K-Ras 2 (mRNA); GTPase KRas (mRNA)
Class: mRNA target
Function: Plays an important role in the regulation of cell proliferation. Plays a role in promoting oncogenic events by inducing transcriptional silencing of tumor suppressor genes (TSGs) in colorectal cancer (CRC) cells in a ZNF304-dependent manner. Ras proteins bind GDP/GTP and possess intrinsic GTPase activity.

Drugs by highest clinical status
Investigative: ISIS 6958; PNT-300 (inhibitor); ISIS 7453; ISIS 6957
